# 3-hydroxyisobutyrate dehydrogenase activity

Organism: Arabidopsis thaliana
Source: Gene Ontology annotations
Aspect: molecular function
Evidence codes: IBA biological aspect of ancestor; IDA direct assay; IEA electronic annotation

Catalysis of the reaction: 3-hydroxy-2-methylpropanoate + NAD+ = 2-methyl-3-oxopropanoate + NADH + H+.

Genes annotated directly (4):
- AT1G71170 (6-phosphogluconate dehydrogenase family protein): enables, IEA
- AT1G71180 (6-phosphogluconate dehydrogenase family protein): enables, IEA
- AT4G20930 (6-phosphogluconate dehydrogenase family protein): enables, IDA PMID:28705827; IEA; IBA
- AT4G29120 (6-phosphogluconate dehydrogenase family protein): enables, IEA

Identifier: GO:0008442
Parent terms: is a oxidoreductase activity, acting on the CH-OH group of donors, NAD or NADP as acceptor
